Curated Gene Ontology annotations of one organism
Evidence codes: EXP inferred from experiment

extracellular region (cellular component, GO:0005576)
- P0C931 (Eumenitin): located in, EXP PMID:16762455; located in, EXP PMID:18206199

Organism: Eumenes rubronotatus
